# rno-miR-187-3p

Organism: Rattus norvegicus
Source: miRDB v6.0
Method: targets predicted by MirTarget, scored from 50 to 100; a score above 80 is most likely real

Predicted targets, score 80 to 90 (4):
Lyrm1 Pgap2 Prkar2a Srcin1
